# PMC6929403 F2

Organism: Homo sapiens
Source: Enrichr library PFOCR Pathways 2023
Set type: genes read from a pathway figure of a published paper
Resource: https://pfocr.wikipathways.org/

Genes (11):
CXCL2, PPBP, CCL11, GNG13, PF4, CX3CL1, CXCL3, CXCL9, CXCL1, CXCL10, GNG11

Study: PMC6929403
